Organism: Homo sapiens
Source: Harmonizome dataset NURSA Protein-Protein Interactions
Set type: interacting protein
Association: protein-protein associations by co-occurrence of proteins in complexes recovered using IP-MS
Measurement: protein complex by immuno-precipitation followed by mass spectrometry

Genes (2):
PLEKHM1, VPS13B

Set: SERPINC1
serpin peptidase inhibitor, clade C (antithrombin), member 1. The protein encoded by this gene is a plasma protease inhibitor and a member of the serpin superfamily. This protein inhibits thrombin as well as other activated serine proteases of the coagulation system, and it regulates the blood coagulation cascade. The protein includes two functional domains: the heparin binding-domain at the N-terminus of the mature protein, and the reactive site domain at the C-terminus. The inhibitory activity is enhanced by the presence of heparin. More than 120 mutations have been identified for this gene, many of which are known to cause antithrombin-III deficiency. [provided by RefSeq, Jul 2009] (NCBI Entrez Gene Database, 462)
Link: http://www.ncbi.nlm.nih.gov/gene/462
